Organism: Homo sapiens
Source: Harmonizome dataset DisGeNET Gene-Disease Associations
Set type: disease
Association: gene-disease associations curated from genetic association studies
Measurement: genetic association by data aggregation from genome-wide association and other genetic association studies

Genes (71):
ABCB1, ABCC1, ACE, ACTN4, ALB, APOL1, ARHGEF7, ARSB, ASCC1, AVIL, CABIN1, CD2AP, CD40, CD9, CDC42, COL4A3, COQ2, COQ6, COQ7, COQ8B, COQ9, CRB2, EDN1, EGF, FAT1,
GORASP1, GUK1, HDAC2, HLA-DQA1, IFNG, IL2, IL4, KAT2B, KIRREL1, LAGE3, LAMB2, MAGI2, MDM4, MIF, MSH3, MYO1E, NEIL1, NFKB1, NPHS1, NPHS2, NR3C1, NUP107, NUP133, NUP160, NUP205,
NUP85, NUP93, OSGEP, PAX2, PLCE1, RAB11A, RELA, SERPING1, SGPL1, SMARCAL1, SYT1, TBC1D8B, TBC1D9, TNF, TP53RK, TPRKB, TRPC6, WDR73, WNK1, WT1, XPO5

Set: Steroid-Resistant Nephrotic Syndrome
Link: https://www.disgenet.org/browser/0/1/0/C0403397
